Organism: Homo sapiens
Source: miEAA, NPInter precursor

microRNAs (1):
hsa-mir-24-1

microRNA set: LA16c-366D1.3
